# protein/peptide modification: decreased (methylglyoxal)

Organism: Saccharomyces cerevisiae S288C
Source: Saccharomyces Genome Database phenotype annotations

Genes whose perturbation gives this phenotype (1):
- MEC1 (protein kinase MEC1): null, classical genetics, methylglyoxal-induced phosphorylation of Rad53p is abolished; experiment done in an sml1 null mutant PMID:37918324

Parent terms: is a protein/peptide modification: decreased
